# epicardium

Organism: Danio rerio
Source: FishEnrichr library Anatomy GeneRIF Predicted zscore
Set type: genes predicted for the term from their co-expression with genes already linked to it

Genes (42):
actc2 amotl2a anln ascl1b aurkb brca2 buc cdh2 cemip2 dbx1b dld dnmt1 dtnba erbb3a fgf3 fgfr1a fras1 gpib hspb7 kcnh6a kif11 mef2ca mustn1b myh10 myh7
neurog1 nkx2-5 nppa nppb plxnb2a.1 rnf207b rock2a smtnl2 sox10 sox2 sox9a sulf1 tbx5a tgfb2 vangl2 zeb1b zeb2a
